Organism: Aspergillus nidulans FGSC A4
Source: Gene Ontology annotations
Aspect: biological process
Evidence codes: IMP mutant phenotype

Genes annotated directly (1):
- orsA: acts upstream of or within, IMP PMID:21658102

GO term: violaceol II biosynthetic process
The chemical reactions and pathways resulting in the formation of violaceol II.
Identifier: GO:1900593
Synonyms: violaceol II anabolism; violaceol II biosynthesis; violaceol II formation; violaceol II synthesis
Parent terms: is a catechol-containing compound biosynthetic process; is a secondary metabolite biosynthetic process; is a violaceol II metabolic process; is a ether biosynthetic process
